Organism: Gallus gallus
Source: Gene Ontology annotations
Aspect: biological process
Evidence codes: IEA electronic annotation; ISS sequence or structural similarity

Genes annotated directly (1):
- MTPN (myotrophin): involved in, ISS

Genes annotated directly: involved in, IEA (13):
UHRF1, TRAF7, ABCA2, TRIM32, PTK2B, A0A8V0YHD2, MTOR, PLA2G10, INHBA, RHBDD1, APP, WFS1, EIF4G1

Further genes annotated to more specific terms (274):
PSMD10 SSB DCUN1D3 LARP1 ZCCHC4 PABIR2 DDA1 HABP4 CDC42 VPS35 PPEF1 UPF3B PTK2 PAIP1 PLK3 TNFRSF1B SMYD5 DDB1 OAZ1 OSBPL7 ASPH CCDC6 OAZ2 TRUB2 LARP1B
PLK1 FZD4 MARCHF2 FANCI IST1 TNIP1 RPS6KB2 DHX29 RWDD3 SIRT1 AMER1 MPV17L2 FANCM LRP1 FAM107A NCK1 GSAP EIF2B2 RPUSD4 ARNT DCUN1D5 EIF2B5 TRIB1 CSNK1E SORL1
ADRA2A DCAF1 ABCG1 MELTF FZR1 IGF2BP1 MAD2L2 CAPN3 PARK2 LOC419074 LOC423176 RPL5 DCUN1D2 MSN ARL2BP CHP1 ARNTL PTPN22 CUL4A SLC25A37 ADAM8 RPS6KB1 YTHDF3 CUL3 EIF6
LAPTM5 FBXW7 CAV1 BIRC7 FGF2 EZR CYFIP2 DTL THBS1 BMI1 SH3RF2 PEF1 A0A8V0XI19 PRICKLE1 ASB5 SOCS5 CNBP ERBB2 CBFA2T3 NRDC CCBE1 PLXNB2 PKLR ECSCR PAQR3
STK11 TBC1D7 MYH9 CSNK1D RAD23A CTNNB1 BIRC8 SGSM3 CTIF ZC3H12A YTHDF2 CRY1 ZER1 SH3BGRL USP13 LOC101750560 PSEN1 RILP KHDRBS1 PICALM HNRNPD UFL1 PAXIP1 GNL3 TGFB2
VGLL4 SLC6A6 C1orf106 JAK2 RNFT1 USP5 TBC1D10A BIRC2 RNF41 CLN6 UPF3A ATXN3 GUF1 USP16 EIF2B3 ABCB10 HERPUD1 FGFR4 EPHA4 UBE3A RAB7A TENM1 USP8 LRRK2 SIRT2
CDC20B FBXW8 NKD1 MDM2 FXR1 IGF1 NFAT5 PKP1 PDCD6 SPRTN CLU UHMK1 FADD TCF7L2 STUB1 SDC4 UBA2 SEC22B PIAS4 HNRNPU SENP2 A0A8V0X0N6 ASB9 IL12B CSDE1
EGF HDAC3 RDX FAF1 DNAJC3 PIAS3 PCIF1 BOLL JMJD4 L3MBTL3 PLD1 PABIR1 HDAC2 FOXO1 ASB13 CARD9 SNX33 PRR16 FBXO33 PTEN SPSB4 RPS27L GLTSCR2 DCUN1D1 FAM46B
BAG2 SLC6A9 CASP8 RACK1 PRKDC UBXN2A IHH LIN28A MYCBP2 EIF2B1 RFWD2 DVL1 PACSIN3 UBQLN1 GSN ATG7 FASTKD3 RECK RCHY1 SNF8 DAB2IP MIF4GD CD81 EN2 HSPA5
PRRC2B KCTD10 INFG NAT10 DAZL NSF PCSK9 SIK2 SLC2A13 ISL1 PLCB1 TANK DET1 STRADA MTA1 KCNE2 TNFAIP3 METTL3 BCAP29 RNFT2 AXIN2 NUB1 TMEM259 FMR1 RBX1
DHX36 MYLIP ASB11 COA3 ANXA2 SOCS4 BAK1 CDK5RAP3 AXIN1 EIF2B4 AGO2 ROCK2 RNF139 RPUSD3 OGT PLK2 LARP4B FAM129A COMMD1 DAB2 NSUN5 YBX1 MUL1 DDRGK1

GO term: positive regulation of protein metabolic process
Any process that activates or increases the frequency, rate or extent of the chemical reactions and pathways involving a protein.
Identifier: GO:0051247
Synonyms: positive regulation of cellular protein metabolic process; positive regulation of cellular protein metabolism; positive regulation of protein metabolism; up regulation of cellular protein metabolic process; up regulation of protein metabolic process; up-regulation of cellular protein metabolic process
Parent terms: is a positive regulation of macromolecule metabolic process; is a regulation of protein metabolic process
Regulates: positively regulates protein metabolic process
Child terms with annotated genes: positive regulation of protein modification process (67); positive regulation of granulocyte macrophage colony-stimulating factor production (4); positive regulation of translation (75); positive regulation of protein catabolic process (114); positive regulation of proteolysis (30); positive regulation of hemoglobin biosynthetic process (4); positive regulation of amyloid precursor protein catabolic process (9); positive regulation of glycoprotein metabolic process (8); positive regulation of protein maturation (9); positive regulation of amyloid fibril formation (3)
